Organism: Rattus norvegicus
Source: miEAA, miRBase Seed family mature

microRNAs (1):
- rno-miR-3596a

microRNA set: ACUAUAC
